Organism: Caenorhabditis elegans
Source: WormEnrichr library GO Biological Process AutoRIF
Set type: genes linked to the term through PubMed papers that mention both

Genes (12):
- acdh-12 (Very long-chain specific acyl-CoA dehydrogenase, mitochondrial)
- atp-2 (ATP synthase subunit beta, mitochondrial)
- CYTB (cytochrome b)
- daf-16 (Forkhead box protein O)
- isp-1 (Cytochrome b-c1 complex subunit Rieske, mitochondrial)
- mif-3 (MIF-like protein mif-3)
- nuaf-1 (putative complex I intermediate-associated protein 30, mitochondrial)
- nuaf-3 (NADH dehydrogenase)
- nuo-1 (NADH dehydrogenase)
- oxa-1 (Membrane insertase YidC/Oxa/ALB C-terminal domain-containing protein)
- rrf-1 (RNA-directed RNA polymerase)
- sft-1 (SURF1-like protein)

Set: mitochondrial respiratory chain complex assembly (GO:0033108)
